17beta-E2
Homo sapiens, LncTarD

Negatively regulated targets (1):
- LINC01541 (long independently transcribed non-coding RNA 1541): Endometriosis, transcriptional regulation, cell invasion(+);cell migration(+); PMID 30608887
